Organism: Xenopus laevis
Source: Gene Ontology annotations
Aspect: biological process
Evidence codes: IMP mutant phenotype

Genes annotated directly (1):
- dmrt1.L (doublesex and mab-3 related transcription factor 1 L homeolog): acts upstream of or within, IMP PMID:20573695

Further genes annotated to more specific terms (2):
- tcf21.L (transcription factor 21 L homeolog)
- fgf9.S (fibroblast growth factor 9 S homeolog)

GO term: male sex differentiation
The establishment of the sex of a male organism by physical differentiation.
Identifier: GO:0046661
Parent terms: is a sex differentiation; part of multicellular organism development
Child terms with annotated genes: development of primary male sexual characteristics (3)
